Lung_Hoang05_18genes
Homo sapiens, GeneSigDB

Table 2a 18-gene signature associated with NSCLC lymph node metastasis: Relative overexpressed genes (in primary tumor) Numerical data indicate mean  relative expression ratios (tumor:metastases) expressed as fold change without units. Gene overexpression in the primary tumor cells specimen is represented by a positive fold change value. Gene underexpression in the primary tumor cells specimen is represented by a negative fold change value (negative sign indicates direction of fold change in primary tumor cells specimen). P values were calculated by paired t-test. PT = primary tumor  LN = lymph node metastases.

Tissue: Lung
Study organism: Human
Platform: affy_U133A
Source paper: PMID 16289389, Table2a1

Genes (18):
SFTPD, UBC, BHLHE40, MSRB2, SFTPA2, HSPA1A, GSE1, RPN2, NARF, NDRG1, ENTPD6, CXCL2, CNDP2, POLR2C, ELF3, GPRC5A, PPME1, BTRC
